Gene list: PANC1
Species: Homo sapiens
Database: Harmonizome dataset CCLE Cell Line Gene Expression Profiles
Set type: cell line
Association: gene-cell line associations by differential expression of gene across cell lines
Measurement: gene expression by microarray

High expression (340):
PAF1, LOC100507513, ZNF546, AKT2, PSMC4, RPS16, FAAP100, FBL, TIMM50, FBXO27, EID2B, DHX32, GNG5, MED29, CRMA, TEX55, EID2, KNCN, SUPT5H, SAMD4B, PLEKHG2, GATA5, ZNF780A, NKAIN3, CHD5,
NFKBIB, EIF3K, PRPS1, PPP1R14A, EIF4G2, ZBTB24, LOC100130264, MRPS12, TMCO5A, ACTN4, GPIHBP1, BCORP1, CLTA, VN1R2, OR1A2, ZNF780B, CSF1, LIPJ, PAK4, SARS2, MYPN, FANK1, NUP98, PABPC1L2B, LOC145783,
TBC1D25, HMGB3P1, DRAP1, AFAP1L2, ZNF365, BOD1L2, KRT82, DYRK1B, FBXW11, SEMA4B, ZBED5, MPV17L, ECH1, SRY, CHRNA10, RHPN2, MELK, LINC00330, FBXO17, TSACC, TERB1, TRDV3, FAM221B, SSX2IP, DKFZp434L192,
MAGEB6, TEDDM1, UBE2D4, CCT8L2, POLR1E, CRYGA, RBFA, DELEC1, CARD18, FGF4, YIF1B, TAF10, LENEP, PLCE1, AVPR2, JHY, MAS1, LMX1A, SERPINA12, SLC12A7, UTS2R, USP12, MCHR2, SIRAL1, BEGAIN,
LINC00593, CRACR2B, GPRC6A, C20orf203, TRIP4, TTLL10, ADAD1, GNA12, LOC339666, GJD2, IL13RA1, LATS1, ASB14, DDX43, DIRC1, FKBP1A, HOXC13, CAPN12, IDE, U2AF2, LOC284788, TXNL4A, OR10A3, SLC66A2, CTBS,
ELOVL2, TBC1D12, C1QTNF12, KRTAP2-1, KRABD1-AS1, COPRS, ACOT12, IFT27, B3GNT7, ASCC1, CACNA1F, TRAV13-2, RPF1, MOSPD1, CA8, RIC8A, LOC100506406, SPATS2L, LINC01465, HYLS1, KRTAP4-11, RWDD1, TAF9, SYCP3, HEPACAM,
LINC00320, POMGNT1, ZFP36, KIF25-AS1, SIGIRR, SPART-AS1, GRM5, GALNS, TBX1, ODF2L, CYP11B1, SLC2A4, CDAN1, BAG3, RABIF, GRIN2A, KRT35, LUZP4, HOXC9, CASR, FGF14-IT1, FBXO6, LINC00299, TCEAL1, CATSPERD,
G6PC1, SLC25A22, SIRT2, EEIG1, BIRC2, VWA1, AP2B1, LY6G6E, INGX, CCL2, PEX5L-AS2, UBAP2, SPAG5, ERCC6L, EEF1AKMT2, ACOD1, KCMF1, CEND1, NECAB1, GML, C11orf40, SLC45A1, LOC100506922, TAAR8, TSEN34,
TDRG1, ZFYVE28, PSMD13, LOC100652911, TRIM78P, CENPS, ELOB, GDE1, GPR52, LINC03122, TRAV13-1, NHLRC4, TAF1B, METTL21EP, PTDSS2, FAM216B, LXN, TOMM5, LINC00309, MS4A12, TMEM9B, OOEP, ATP5MC1, GRIP2, BHLHE41,
TAF1L, ZW10, ABCG2, ADAM7, PDZD11, CYLC1, CRISP1, CACNG6, OR8G2P, GBX2, TECRL, GAB4, MYOG, DIO3OS, UTP18, SEC14L1, EOMES, RPF2, CC2D2B, LINC00290, ARHGEF12, NSDHL, SYT9, MID2, ATP8B3,
PHF7, LOC441666, RASL11A, ERLIN1, ADH1A, NEU4, OSTM1, MICB, C19orf47, NRG2, CCDC87, DKKL1, INPP5A, NIPA1, POLR2L, HAPLN3, FIGLA, DRD1, TSSC4, FRG2C, ZDHHC19, KLHL4, TBC1D8, F2RL1, ZNF787,
KRR1, HOXB5, LOC401324, KIF2B, GHRHR, LAGE3, CENPI, KRTAP8-1, CPTP, PDE5A, SIRPD, EMD, ECD, LOC388942, KRTAP4-2, KRT71, SLC29A1, TACC2, PER3P1, EEPD1, UBE2Z, EPB41L4B, HOXC10, ABCC1, GPR26,
DECR2, OIP5, SLC25A18, LOC100129620, TSPAN15, BET1L, MS4A6E, SETD9, CNGB3, PIGX, GPATCH1, CACNG8, OR10A5, MAPK11, HTR1D, ZNHIT6, HSF5, SNF8, ONECUT3, PABIR2, FBXO39, TPX2, TRIM6, TEX26, SLC4A9,
FLJ32790, KLK4, PYDC1, LOC100289495, C10orf88, ZPR1, HTR1E, F9, PNO1, CFAP184, GYPA, VCP, ITPRIP, RGS20, OR51I2

Low expression (124):
OXSM, HELZ, ERLIN2, ATG2B, FAM185A, DBT, FBXL20, NSD3, RPS6, UTF1, GHRH, GK, ANKRD53, CFAP54, ZNHIT3, PDLIM3, TNFRSF17, SIRT6, TSTD2, CCDC28A, SCGB3A1, TMEM168, CC2D1A, LEPROTL1, RSPH1,
SARAF, ZNF395, H3C7, ANKRA2, TTC5, MAB21L4, SPATC1L, GSK3B, GOLGA7, KAT6A, MMUT, SIKE1, KRT17, ZNF248, ANKRD46, MYRFL, MINDY2, TNKS, SSTR1, VPS25, PLEKHM3, MBIP, TDRD6, DDIT4L, CIRBP,
DMAC1, DRD4, BTBD6, SEL1L3, ZNF662, DNASE1L2, APBA1, CYB561D1, MOAP1, DRAM2, IFT46, SNHG29, UBXN6, ALDH6A1, NKIRAS2, ABTB1, SERPINA5, BRF2, SPATA7, LOC100270804, FBXO8, MTMR4, SETD5, ELOVL6, INSIG2,
POFUT3, TMEM176B, JARID2, AASDH, FOXP1-IT1, ELP3, CDC37L1, COQ4, BET1, HLA-F-AS1, PACRGL, KLHL28, POLR3D, CCNB1IP1, BRD3, MLLT6, IGHV3-7, IGLV3-10, XPO7, AGR3, PLPBP, CXCR3, MPRIP, SPPL2C, KATNB1,
ACTL10, MAX, SLC9A8, RETREG3, CLSTN3, LOC100652824, ACTMAP, FNTA, CBLB, EZH1, HK2, COPE, GUCY2F, C12orf60, CCNG2, DYRK2, LGR6, TPT1, FREY1, AZGP1P1, PKD2L1, PLPP6, R3HCC1, SMARCA4
